Organism: Homo sapiens
Source: Enrichr library GO Cellular Component 2026
Set type: genes annotated to a Gene Ontology cellular component
Resource: http://www.geneontology.org/

Genes (206):
ABCA1, ACE2, AMN, AMOT, ANG, ANXA11, AP2A1, AP2A2, AP2B1, AP2M1, AP2S1, APOA1, APOB, APOE, ARF6, ARRB1, ARRB2, AVPR1A, AVPR2, CACNG2, CACNG3, CACNG4, CACNG8, CALR, CAMK2A,
CAMK2B, CAMK2D, CAMK2G, CAV1, CD163, CD207, CD36, CD74, CD9, CEMIP, CLCN3, CLTA, CLTB, CLTC, CLTCL1, COLEC12, CORO1A, CSF3, CSF3R, CTLA4, CTSL, CTSS, CTTN, CUBN, DAB2IP,
DLG4, DNM1, DNM2, DPP4, DVL2, DYNC1LI1, DYSF, ECPAS, EHD1, EHD2, EHD3, EHD4, ENTPD7, FLOT2, FMNL1, GAPVD1, GOLIM4, GPR161, GRIA1, GRIA2, GRIA3, GRIA4, HBA1, HBB, HBEGF,
HCLS1, HEATR5A, HEATR5B, HLA-DPA1, HLA-DPB1, HLA-DQA1, HLA-DQA2, HLA-DQB1, HLA-DQB2, HLA-DRA, HLA-DRB1, HLA-DRB3, HLA-DRB4, HLA-DRB5, HP, HPX, HSP90AA1, HSP90B1, HSPH1, HYAL2, HYOU1, IGF2R, INPP5F, ITGAV, ITGB5,
LMBRD1, LPAR1, LPAR2, LRP1, LYN, MARCO, MDM2, MPEG1, MPO, MSR1, MTOR, MTSS1, MYO1E, MYO6, NLGN3, NOD2, NOS3, NOSTRIN, NRXN1, PDIA3, PICALM, PICK1, PLD1, PLD4, PLEKHG5,
PTCH1, RAB11A, RAB11B, RAB11FIP3, RAB11FIP4, RAB11FIP5, RAB13, RAB14, RAB17, RAB20, RAB22A, RAB23, RAB24, RAB31, RAB32, RAB34, RAB35, RAB38, RAB39A, RAB43, RAB5A, RAB5B, RAB5C, RAB7A, RAB7B,
RAB8A, RAB8B, RAB9A, RAB9B, RABEP1, RABGEF1, RALA, RAPGEF2, RAPGEF6, RIN1, RIN2, RIN3, RINL, RPS27A, SAA1, SCARB1, SCARB2, SCARF1, SCGB3A2, SCIMP, SFTPA1, SFTPA2, SFTPB, SFTPC, SFTPD,
SH3KBP1, SMO, SPARC, SPHK1, SRGAP2, STAB1, STAB2, STAM2, STX12, STX7, SYT11, TF, TIRAP, UBA52, UBB, UBC, VAMP7, VPS11, VPS9D1, WASL, WLS, WNT1, WNT3, WNT3A, WNT4,
WNT5A, WNT5B, WNT6, WNT7A, WNT7B, ZDHHC5

Gene list: Endocytic Vesicle (GO:0030139)
